# Whooping cough

Organism: Homo sapiens
Source: Enrichr library Rare Diseases AutoRIF Gene Lists
Set type: genes associated with a disease
Resource: https://amp.pharm.mssm.edu/geneshot/

Genes (111):
ABO ACD ACE AFM AFP AGA ANG APC ARNT ASL BAD BCR BOLL BSN BTC C2 C3 C4B C5 CA2 CAD CALU CAPS CCR7 CCS
CD14 CD19 CD28 CD4 CD47 CD69 CD7 CD80 CD86 CFP CHIA CIC COIL CPD CPZ DPT EEF2 ERAS F2 FH FOXP3 FRY GAL GAN GP2
GPI GPT HEXA HP HRH1 IDS IL10 IL13 IL17C IL23A IL6 INHA INS INVS KIT KY LTA MAK MAL MALL MARS1 MCC MIA MOK MPL
MSC MSN NOS2 NPS NPW NRL OMP PDF PIP PLG POLE POLI POLK POMC PRKN RAC1 RAN RHO RLIM SERPING1 SLC26A4 SP4 SPR SRC SRI
STAT3 TAFAZZIN TANK TLE5 TLR2 TLR4 TNF TOX TYR UBC VIP
